# acetaminophen

Organism: Homo sapiens
Source: DSigDB
Evidence: PubChem bioassay activity

Targets (2):
- GFER (growth factor, augmenter of liver regeneration)
- NR0B1 (nuclear receptor subfamily 0 group B member 1)
